18172295-Table3
Homo sapiens, Harmonizome dataset GeneSigDB Published Gene Signatures

Study: PMID:18172295
Link: http://genesigdb.org/genesigdb/signaturedetail.jsp?signatureId=18172295-Table3
Set type: PubMedID
Association: gene-PubMedID associations by PubMedID of publication reporting gene signature
Measurement: association by data aggregation

Genes (29):
- ING1 (inhibitor of growth family member 1)
- SOCS3 (suppressor of cytokine signaling 3)
- APOE (apolipoprotein E)
- TNFRSF25 (TNF receptor superfamily member 25)
- BCL7C (BAF chromatin remodeling complex subunit BCL7C)
- CDKN1A (cyclin dependent kinase inhibitor 1A)
- SOCS1 (suppressor of cytokine signaling 1)
- MYO9B (myosin IXB)
- CGREF1 (cell growth regulator with EF-hand domain 1)
- CCNA1 (cyclin A1)
- TFPI2 (tissue factor pathway inhibitor 2)
- BTG1 (BTG anti-proliferation factor 1)
- AKAP12 (A-kinase anchoring protein 12)
- TIMP3 (TIMP metallopeptidase inhibitor 3)
- CPEB1 (cytoplasmic polyadenylation element binding protein 1)
- DAPK3 (death associated protein kinase 3)
- MGST3 (microsomal glutathione S-transferase 3)
- CD9 (CD9 molecule)
- AGRN (agrin)
- GJA1 (gap junction protein alpha 1)
- SSTR2 (somatostatin receptor 2)
- SPARC (secreted protein acidic and cysteine rich)
- GADD45G (growth arrest and DNA damage inducible gamma)
- RASSF2 (Ras association domain family member 2)
- BRCA2 (BRCA2 DNA repair associated)
- JUP (junction plakoglobin)
- CDH1 (cadherin 1)
- CDKN1C (cyclin dependent kinase inhibitor 1C)
- BNIP3 (BCL2 interacting protein 3)
